acrocephalosyndactylia
Rattus norvegicus, Rat Genome Database disease ontology annotations

A synostosis that results in craniosynostosis and syndactyly.

Identifier: DOID:12960
Synonyms: Acrocephalosyndactyly (Apert); Acrocephalosyndactyly, Type 1; Acrocephaly, Skull Asymmetry, and Mild Syndactyly; ACS1; Apert Crouzon Disease; Apert Syndrome
Parent terms: is a syndactyly; is a synostosis; is a craniosynostosis
Child terms with annotated genes: Carpenter syndrome (3); Pfeiffer syndrome (2); Greig cephalopolysyndactyly syndrome (1); Saethre-Chotzen syndrome (3); Robinow Sorauf Syndrome (1)
Evidence codes: ISO sequence orthology; ISS sequence or structural similarity

Genes annotated directly (3):
- Fgfr2 (fibroblast growth factor receptor 2): ISO from OMIM; ISO from ClinVar PMID:10067911; ISO from ClinVar PMID:10394936; 5 more | severity, ISO PMID:10735635 | treatment, ISO PMID:17694057
- Fgfr1 (Fibroblast growth factor receptor 1): ISO PMID:25251565; ISO PMID:7874169
- Twist1 (twist family bHLH transcription factor 1): ISO from ClinVar PMID:10094188; ISO from CTD PMID:15923834; ISO PMID:8988166

Further genes annotated to more specific terms (5):
Rab23, Fgfr3, Gli3, Megf8, Bag2
